cellular response to nitrogen starvation (GO:0006995)
Homo sapiens, miEAA, GO Annotations indirect mature

microRNAs (179):
hsa-miR-100-5p, hsa-miR-103a-3p, hsa-miR-106a-5p, hsa-miR-1207-5p, hsa-miR-124-5p, hsa-miR-1266-5p, hsa-miR-129-5p, hsa-miR-1321, hsa-miR-139-5p, hsa-miR-143-3p, hsa-miR-145-5p, hsa-miR-154-5p, hsa-miR-155-5p, hsa-miR-15a-5p, hsa-miR-15b-5p, hsa-miR-16-5p, hsa-miR-181a-5p, hsa-miR-192-5p, hsa-miR-195-5p, hsa-miR-199a-5p, hsa-miR-19a-3p, hsa-miR-19b-3p, hsa-miR-204-5p, hsa-miR-210-3p, hsa-miR-2113,
hsa-miR-212-5p, hsa-miR-214-3p, hsa-miR-215-5p, hsa-miR-216a-5p, hsa-miR-216b-5p, hsa-miR-221-3p, hsa-miR-224-3p, hsa-miR-224-5p, hsa-miR-2355-5p, hsa-miR-2392, hsa-miR-26b-5p, hsa-miR-27b-5p, hsa-miR-299-5p, hsa-miR-30a-3p, hsa-miR-30a-5p, hsa-miR-30b-3p, hsa-miR-30b-5p, hsa-miR-30c-1-3p, hsa-miR-30c-2-3p, hsa-miR-30c-5p, hsa-miR-30d-5p, hsa-miR-30e-5p, hsa-miR-3120-3p, hsa-miR-3127-5p, hsa-miR-3140-5p,
hsa-miR-3153, hsa-miR-3162-3p, hsa-miR-3180-5p, hsa-miR-3187-3p, hsa-miR-320c, hsa-miR-329-3p, hsa-miR-335-5p, hsa-miR-34a-5p, hsa-miR-3613-3p, hsa-miR-3618, hsa-miR-3619-5p, hsa-miR-362-3p, hsa-miR-3658, hsa-miR-3689d, hsa-miR-3691-3p, hsa-miR-371a-3p, hsa-miR-374a-5p, hsa-miR-374b-5p, hsa-miR-375-3p, hsa-miR-376b-3p, hsa-miR-377-3p, hsa-miR-383-5p, hsa-miR-3918, hsa-miR-3922-5p, hsa-miR-3926,
hsa-miR-424-5p, hsa-miR-4272, hsa-miR-4287, hsa-miR-4292, hsa-miR-4294, hsa-miR-4308, hsa-miR-4427, hsa-miR-4435, hsa-miR-4469, hsa-miR-4475, hsa-miR-4484, hsa-miR-4494, hsa-miR-4495, hsa-miR-4499, hsa-miR-4512, hsa-miR-4513, hsa-miR-4518, hsa-miR-451b, hsa-miR-4524a-3p, hsa-miR-4534, hsa-miR-455-3p, hsa-miR-4640-3p, hsa-miR-4640-5p, hsa-miR-4653-3p, hsa-miR-4668-5p,
hsa-miR-4685-3p, hsa-miR-4685-5p, hsa-miR-4687-5p, hsa-miR-4694-5p, hsa-miR-4701-5p, hsa-miR-4708-3p, hsa-miR-4713-5p, hsa-miR-4726-5p, hsa-miR-4733-3p, hsa-miR-4736, hsa-miR-4739, hsa-miR-4753-5p, hsa-miR-4756-5p, hsa-miR-4761-5p, hsa-miR-4763-3p, hsa-miR-4772-5p, hsa-miR-488-5p, hsa-miR-494-3p, hsa-miR-497-5p, hsa-miR-5010-3p, hsa-miR-5195-3p, hsa-miR-5195-5p, hsa-miR-520a-5p, hsa-miR-525-5p, hsa-miR-545-3p,
hsa-miR-548c-3p, hsa-miR-548e-5p, hsa-miR-548p, hsa-miR-548s, hsa-miR-588, hsa-miR-595, hsa-miR-6132, hsa-miR-6134, hsa-miR-6165, hsa-miR-629-3p, hsa-miR-6507-5p, hsa-miR-6514-5p, hsa-miR-6730-5p, hsa-miR-6731-5p, hsa-miR-6733-5p, hsa-miR-6739-5p, hsa-miR-6749-3p, hsa-miR-6753-5p, hsa-miR-6781-5p, hsa-miR-6783-5p, hsa-miR-6788-5p, hsa-miR-6791-5p, hsa-miR-6793-3p, hsa-miR-6798-5p, hsa-miR-6799-5p,
hsa-miR-6802-3p, hsa-miR-6826-5p, hsa-miR-6828-5p, hsa-miR-6836-5p, hsa-miR-6837-5p, hsa-miR-6838-5p, hsa-miR-6851-5p, hsa-miR-6855-3p, hsa-miR-6867-3p, hsa-miR-6877-5p, hsa-miR-6878-5p, hsa-miR-6879-3p, hsa-miR-6887-3p, hsa-miR-6892-5p, hsa-miR-6895-5p, hsa-miR-7113-3p, hsa-miR-7150, hsa-miR-761, hsa-miR-8055, hsa-miR-8082, hsa-miR-8085, hsa-miR-8485, hsa-miR-888-3p, hsa-miR-9-5p, hsa-miR-92a-3p,
hsa-miR-935, hsa-miR-939-3p, hsa-miR-9500, hsa-miR-96-5p
